Organism: Mus musculus
Source: miEAA, NPInter mature

microRNAs (6):
mmu-miR-200c-3p, mmu-miR-93-3p, mmu-miR-3471, mmu-miR-429-3p, mmu-miR-135a-5p, mmu-miR-135b-5p

microRNA set: Syt11
